Transcription factor: TLX3 (T cell leukemia homeobox 3)
Species: Homo sapiens
Database: ChEA3 tissue library, heart
Content: genes co-expressed with the factor in samples of this tissue

Co-expressed genes (300):
SOX14 KRT75 GARIN1B VGF RESP18 SFN BARX1 SLC32A1 MAB21L4 C7orf57 ANKRD33 SPANXC SEMG1 GRM4 HLA-G SPATA16 ARHGAP40 PLAU PTPRN RP11-88I21.1 LYPD3 CHRNA9 STMN4 AADACL3 TUBB2B
OR52A1 MAGEB17 LGALS7B HMGA1 LPO PYDC1 CALHM3 PADI3 TUBB2A RTBDN MROH3P GAL TMPRSS11E NUDT15 UPP1 SOX15 RDH8 GH2 GLIPR1L1 GABRD CD164L2 TPSP2 TAC1 ANO9 C1QL2
DPEP3 ENTPD2 EBI3 ST14 SNCB TBXT KCNF1 RAX POU2F3 AF165138.7 ENO2 PYY TUBB2BP1 TRBC2 CLDN7 C1orf94 HCG4P8 CTB-88F18.3 PAEP CCDC92B MSGN1 ZNF165 RBPJL KLC3 PKP3
LLNLF-173C4.2 CAPG GJB3 FBXL16 GRB7 CRB3 PALM3 UNC5A F2RL1 NGB TTC9B MMP13 PPP2R2C NECAB2 SPINT1 RP11-168P6.2 ZIC2 HTR2C ALG1L7P BAIAP3 CLDN3 LTB EVX1 GAPDHP51 SP5
GDAP1L1 RTN4R RPLP0P11 MMP3 B3GAT1 MMP9 TUBB3 HMX1 AC104131.1 TNS4 FAM131B PRSS41 PRSS29P RP11-44N17.1 GAPDHP37 LGALS7 SLC25A3P1 UBBP4 CPNE9 POU3F1 C19orf84 MATK HPDL KRT16P1 GAPDHP63
FZD10 FGF4 FTLP14 DENND1C LSR KREMEN2 DLX2 LCK SYT5 SMIM24 MIXL1 MAST1 TMEM132D GRIK4 GAPDHP44 EPHA1 KIF21B PRSS8 C1DP2 TBX1 ELMO3 CKMT1A MAGEA2B KIF1A CYP2S1
ADGRG5 CDC42BPG CLMB LMTK3 CDX4 P2RX2 SH2D3A GPR143 PRSS57 ITPR3 ACTG1 TTC9 COL7A1 MAGEA12 ATP8B3 RPL8 PRKCZ NYAP1 CKMT1B INA GRHL3 FBXO2 TUBB8P6 CRYBG2 EPHA10
CRMP1 KRT16P3 SP7 CDH1 CLDN6 RAB38 ETV4 RP1-15D7.1 CATSPERQ HRK GAPDHP65 RTP1 SPP1 CER1 RPL3P5 KRT16P2 RPSAP49 OLIG2 RP11-466G12.2 MATN4 WNT7A CARMIL2 RP1-4G17.5 CD177 C10orf55
KCNN4 METTL27 ACHE SSC4D DMRTB1 SLC6A7 NAT16 CTD-2063L20.1 TMSB4XP8 CLIP2 KLHL17 CHGA CD19 LRRC8A MAGEB2 LARGE2 RPL8P2 SUSD3 SLC7A10 C19orf33 PDE6G SPANXB1 EEF1A1P41 FAM90A28P PLEKHG6
GRIK5 EEF1A1P34 SPMIP7 EPHX3 MIR9-1HG TAGLN3 PMEL DBNDD1 DCLK1 RPS7P6 NR5A1 RP11-1029M24.1 MYEOV BCL2L12 KLK13 IGFBP2 NTNG1 GRPR PYCARD TBX6 HMGA1P3 EEF1A1P26 STX3 KIF5C PAX1
KLK6 ACTBP1 ESPN SPMIP9 GAPDHP46 SEPHS1 RPS6KA1 RAB25 ZNF581 PLEKHN1 PKMP4 WNT3A NOTUM HSD17B14 LHX5 KDF1 GAPDHP29 CBLC CORO2A OCIAD2 CALB1 KRTCAP3 PCDHA13 SCGB3A2 FKBP1B
L1CAM IL11 EEF1A1P38 CTD-2311M21.2 RP11-329A14.2 RPS4XP19 NANOGP1 DLL3 CD8B2 SLC4A11 SPANXD RIT2 RP11-104D3.2 DKK4 ACP5 RASGEF1A WNT8A RPL12P21 PRR23D1 VSTM2B RP11-458F8.3 NANOGP8 NGEF RPS3AP22 CTD-2105E13.6
